# Increased size of penis

Organism: Homo sapiens
Source: DisGeNET, all sources
Class: Finding

Score 0.1 to 0.3 (12):
AKT1, CYP11B1, FGFR1, GNAS, INSR, KCNH1, LHCGR, PTEN, AIP, POLR3A, GPR101, ESCO2

UMLS: C0269011
